Disease: brain glioma
Species: Drosophila melanogaster
Database: Alliance of Genome Resources disease annotations
Description: A brain cancer that has material basis in glial cells.
Identifier: DOID:0060108
Synonyms: Familial Glioma of Brain
Parent terms: is a brain cancer; is a high grade glioma
Child terms with annotated genes: brain glioblastoma multiforme (5); chordoid glioma (2); brain stem glioma (1); optic nerve glioma (1)
Evidence codes: IEA electronic annotation

Associated genes (17):
- Gapdh1 (Glyceraldehyde 3 phosphate dehydrogenase 1): marker via orthology, IEA based on Gapdh (Rno)
- fkh (fork head): marker via orthology, IEA based on FOXA1 (Hsa)
- Pi3K92E (Phosphatidylinositol 3-kinase 92E): implicated, CEA (P{Dp110-CAAX}unspecified|P{UAS-hEGFR.Δ}unspecified) PMID:23459592
- XRCC1 (XRCC1): implicated via orthology, IEA based on XRCC1 (Hsa)
- Egfr (Epidermal growth factor receptor): implicated via orthology, IEA based on EGFR (Hsa)
- Pvr (PDGF- and VEGF-receptor related): marker via orthology, IEA based on KDR (Hsa)
- Ptp10D (Protein tyrosine phosphatase 10D): marker via orthology, IEA based on PTPRB (Hsa)
- Drice (Death related ICE-like caspase): implicated via orthology, IEA based on Casp3 (Rno)
- His3.3A (Histone H3.3A): implicated via orthology, IEA based on H3-3A (Hsa)
- Dcp-1 (Death caspase-1): implicated via orthology, IEA based on Casp3 (Rno)
- Ptp4E (Protein tyrosine phosphatase 4E): marker via orthology, IEA based on PTPRB (Hsa)
- CG9010 (uncharacterized protein): marker via orthology, IEA based on Gapdh (Rno)
- Decay (Death executioner caspase related to Apopain/Yama): implicated via orthology, IEA based on Casp3 (Rno)
- spn-B (spindle B): implicated via orthology, IEA based on XRCC3 (Hsa)
- Fadd (Fas-associated death domain): marker via orthology, IEA based on Fadd (Rno)
- His3.3B (Histone H3.3B): implicated via orthology, IEA based on H3-3A (Hsa)
- Gapdh2 (Glyceraldehyde 3 phosphate dehydrogenase 2): marker via orthology, IEA based on Gapdh (Rno)

Further genes annotated to more specific terms (8):
Fas2, inaC, Pkc53E, ltl, Fili, Su(fu), Nf1, eEF2
